Organism: Homo sapiens
Source: TFLink, small- and large-scale evidence (part 2 of 4)

Targets, continued:
EEFSEC, EEIG1, EEIG2, EEPD1, EFCAB10, EFCAB11, EFCAB12, EFCAB13, EFCAB14, EFCAB5, EFCAB6, EFCAB7, EFCAB8, EFCC1, EFEMP1, EFHB, EFHC1, EFHC2, EFHD1, EFHD2, EFL1, EFNA1, EFNA2, EFNA3, EFNA4,
EFNA5, EFNB1, EFNB3, EFR3A, EFR3B, EFS, EFTUD2, EGF, EGFL6, EGFL7, EGFLAM, EGFR, EGLN1, EGLN2, EGLN3, EGR2, EGR4, EHBP1, EHBP1L1, EHD1, EHD2, EHD3, EHHADH, EHMT1, EHMT2,
EI24, EID1, EIF1, EIF1AD, EIF1B, EIF2A, EIF2AK1, EIF2AK3, EIF2AK4, EIF2B1, EIF2B2, EIF2B3, EIF2B4, EIF2B5, EIF2D, EIF2S1, EIF2S2, EIF2S3B, EIF3B, EIF3D, EIF3E, EIF3F, EIF3G, EIF3H, EIF3I,
EIF3J, EIF3K, EIF3L, EIF3M, EIF4A1, EIF4A2, EIF4A3, EIF4B, EIF4E, EIF4E1B, EIF4E2, EIF4E3, EIF4EBP1, EIF4EBP3, EIF4ENIF1, EIF4G1, EIF4G2, EIF4G3, EIF4H, EIF5, EIF5A2, EIF5B, EIF6, EIPR1, ELAC1,
ELAC2, ELANE, ELAPOR1, ELAPOR2, ELAVL1, ELAVL2, ELAVL3, ELF2, ELF3, ELFN1, ELFN2, ELK3, ELK4, ELL, ELL2, ELL3, ELMO1, ELMO2, ELMO3, ELMOD1, ELMOD2, ELMOD3, ELN, ELOA, ELOC,
ELOF1, ELOVL1, ELOVL2, ELOVL3, ELOVL4, ELOVL5, ELOVL6, ELOVL7, ELP1, ELP2, ELP3, ELP5, ELP6, EMC1, EMC10, EMC3, EMC4, EMC6, EMD, EME1, EME2, EMG1, EMID1, EMILIN1, EMILIN2,
EML1, EML2, EML3, EML4, EML5, EML6, EMP1, EMP2, EMP3, EMSY, EMX1, EMX2, EN1, ENAH, ENDOD1, ENDOV, ENG, ENGASE, ENHO, ENKD1, ENKUR, ENO1, ENO2, ENO3, ENO4,
ENOSF1, ENOX1, ENPEP, ENPP1, ENPP2, ENPP3, ENPP4, ENSA, ENTPD2, ENTPD4, ENTPD5, ENTPD6, ENTPD7, ENTPD8, ENTR1, ENTREP1, ENTREP2, ENTREP3, ENY2, EOGT, EOLA1, EP300, EP400, EP400P1, EPAS1,
EPB41, EPB41L1, EPB41L2, EPB41L3, EPB41L4A, EPB41L4B, EPB41L5, EPB42, EPC1, EPC2, EPCAM, EPCIP, EPDR1, EPG5, EPHA1, EPHA10, EPHA2, EPHA3, EPHA4, EPHA5, EPHB1, EPHB2, EPHB4, EPHB6, EPHX1,
EPHX2, EPHX4, EPM2AIP1, EPN1, EPN2, EPN3, EPOR, EPPK1, EPRS1, EPS15, EPS15L1, EPS8, EPS8L2, EPS8L3, EPSTI1, ERAL1, ERAP1, ERAP2, ERBB2, ERBB3, ERBIN, ERC1, ERCC1, ERCC3, ERCC6,
ERCC6L2, ERCC8, ERF, ERFE, ERFL, ERG, ERG28, ERGIC1, ERGIC3, ERH, ERI1, ERI2, ERICH1, ERICH3, ERICH5, ERICH6, ERICH6B, ERLEC1, ERLIN1, ERLIN2, ERLN, ERMAP, ERMARD, ERMN, ERMP1,
ERN1, ERO1A, ERO1B, ERP29, ERP44, ERRFI1, ERVK3-1, ERVMER34-1, ESAM, ESCO1, ESCO2, ESD, ESPN, ESR1, ESR2, ESRP1, ESRP2, ESRRB, ESRRG, ESS2, ESYT1, ESYT2, ESYT3, ETAA1, ETF1,
ETFA, ETFBKMT, ETFRF1, ETNK1, ETNK2, ETNPPL, ETS1, ETS2, ETV1, ETV2, ETV3, ETV4, ETV5, ETV6, ETV7, EVA1B, EVA1C, EVC, EVC2, EVI2A, EVI5, EVI5L, EVL, EVPLL, EWSR1,
EXD1, EXD2, EXD3, EXO1, EXO5, EXOC1, EXOC2, EXOC3, EXOC3L4, EXOC4, EXOC5, EXOC6, EXOC6B, EXOC7, EXOC8, EXOSC1, EXOSC10, EXOSC2, EXOSC3, EXOSC4, EXOSC5, EXOSC6, EXOSC7, EXOSC8, EXOSC9,
EXPH5, EXT1, EXTL1, EXTL2, EXTL3, EYA1, EYA2, EYA4, EZH1, EZH2, EZR, F10, F12, F2R, F2RL3, F3, F5, F7, FAAH, FAAP100, FAAP20, FAAP24, FABP3, FABP5, FABP6,
FADD, FADS1, FADS2, FADS3, FADS6, FAF2, FAH, FAHD1, FAHD2A, FAHD2B, FAIM, FAM107A, FAM107B, FAM110A, FAM110B, FAM110C, FAM111A, FAM111B, FAM114A1, FAM114A2, FAM117A, FAM117B, FAM120A, FAM120A2P, FAM120AOS,
FAM120B, FAM124A, FAM124B, FAM131A, FAM131B, FAM131C, FAM133A, FAM133B, FAM135A, FAM13A, FAM13B, FAM13C, FAM149A, FAM149B1, FAM151A, FAM151B, FAM153A, FAM153B, FAM161A, FAM161B, FAM162A, FAM167A, FAM168A, FAM169A, FAM170B,
FAM171A1, FAM174A, FAM174B, FAM174C, FAM177A1, FAM177B, FAM178B, FAM180A, FAM181A, FAM181B, FAM184A, FAM184B, FAM185A, FAM187A, FAM187B, FAM193B, FAM199X, FAM204A, FAM216A, FAM217A, FAM217B, FAM219A, FAM219B, FAM220A, FAM221A,
FAM221B, FAM222A, FAM222B, FAM227A, FAM227B, FAM228A, FAM228B, FAM229B, FAM234A, FAM237B, FAM240B, FAM241A, FAM24A, FAM24B, FAM3B, FAM3C, FAM3D, FAM43B, FAM47E, FAM50A, FAM53A, FAM53B, FAM53C, FAM76A, FAM76B,
FAM78A, FAM78B, FAM81A, FAM86C1P, FAM89A, FAM89B, FAM8A1, FAM91A1, FAN1, FANCA, FANCB, FANCC, FANCD2, FANCG, FANCI, FANCL, FANCM, FANK1, FAP, FAR1, FAR2, FARP1, FARP2, FARS2, FARSA,
FAS, FASN, FASTK, FASTKD1, FASTKD2, FASTKD3, FASTKD4, FASTKD5, FAT1, FAT2, FAT3, FAT4, FAU, FAXC, FAXDC2, FBF1, FBH1, FBL, FBLN1, FBLN2, FBLN5, FBLN7, FBN2, FBN3, FBP1,
FBRS, FBRSL1, FBXL12, FBXL13, FBXL14, FBXL15, FBXL16, FBXL18, FBXL19, FBXL2, FBXL20, FBXL3, FBXL4, FBXL5, FBXL6, FBXL7, FBXL8, FBXL9P, FBXO15, FBXO16, FBXO17, FBXO2, FBXO21, FBXO22, FBXO24,
FBXO25, FBXO27, FBXO28, FBXO3, FBXO30, FBXO31, FBXO32, FBXO33, FBXO34, FBXO36, FBXO38, FBXO4, FBXO41, FBXO43, FBXO44, FBXO45, FBXO47, FBXO5, FBXO6, FBXO7, FBXO8, FBXO9, FBXW11, FBXW2, FBXW4,
FBXW5, FBXW7, FBXW8, FBXW9, FCF1, FCGR1A, FCGR2A, FCGR3A, FCHO1, FCHO2, FCHSD1, FCHSD2, FCMR, FCRL1, FCRL3, FCRL4, FCRL6, FCRLA, FCRLB, FCSK, FDFT1, FDPS, FDX1, FDXACB1, FDXR,
FEM1A, FEM1B, FEM1C, FEN1, FER, FER1L5, FERMT2, FERMT3, FERRY3, FES, FETUB, FEZ1, FEZ2, FEZF1, FFAR1, FFAR2, FFAR3, FFAR4, FGD3, FGD4, FGD5, FGD6, FGF1, FGF11, FGF13,
FGF14, FGF18, FGF19, FGF20, FGF22, FGF5, FGF6, FGF8, FGF9, FGFBP2, FGFR1, FGFR1OP2, FGFR2, FGFR4, FGGY, FGL1, FGL2, FGR, FH, FHAD1, FHDC1, FHIP1B, FHIP2A, FHIT, FHL1,
FHL2, FHL3, FHOD3, FIBCD1, FIBP, FICD, FIG4, FIGLA, FIGN, FIGNL1, FIGNL2, FILIP1L, FIMP1, FIP1L1, FIRRM, FIS1, FITM2, FIZ1, FJX1, FKBP10, FKBP11, FKBP15, FKBP1A, FKBP1B, FKBP1C,
FKBP3, FKBP4, FKBP5, FKBP7, FKBP9, FKBPL, FKRP, FKSG49, FKSG54, FKTN, FLACC1, FLAD1, FLCN, FLI1, FLNA, FLNB, FLOT1, FLRT2, FLT1, FLT3, FLT3LG, FLT4, FLVCR1, FLVCR2, FLYWCH2,
FMC1, FMN1, FMN2, FMNL1, FMNL3, FMO1, FMO5, FN1, FN3KRP, FNBP1, FNBP4, FNDC3A, FNDC5, FNDC7, FNIP1, FNTA, FNTB, FOLH1, FOLR1, FOLR3, FOS, FOSB, FOSL2, FOXC1, FOXD1,
FOXD3, FOXD4, FOXD4L4, FOXE1, FOXG1, FOXH1, FOXI1, FOXI3, FOXJ1, FOXJ2, FOXJ3, FOXK2, FOXL1, FOXM1, FOXN2, FOXN3, FOXN4, FOXO1, FOXO3, FOXO4, FOXO6, FOXP1, FOXP2, FOXP4, FOXQ1,
FOXRED1, FOXRED2, FPGS, FPGT, FRA10AC1, FRAS1, FRAT1, FRAT2, FREM1, FREM3, FRG2C, FRMD3, FRMD4B, FRMD5, FRMD6, FRMD8, FRMPD1, FRMPD2, FRRS1L, FRY, FRYL, FRZB, FSAF1, FSCN1, FSCN3,
FSD1, FSD1L, FSD2, FSIP1, FSIP2, FST, FSTL1, FSTL3, FSTL4, FTCD, FTCDNL1, FTH1, FTL, FTO, FTSJ1, FTSJ3, FUCA1, FUCA2, FURIN, FUS, FUT3, FUT4, FUT5, FUT8, FUT9,
FUZ, FXN, FXR1, FXR2, FXYD2, FXYD3, FXYD5, FXYD6, FYB1, FYN, FYRD1, FYTTD1, FZD1, FZD3, FZD5, FZD6, FZD7, FZD8, FZR1, G0S2, G2E3, G3BP1, G3BP2, G6PC3, G6PD,
GAA, GAB1, GAB2, GAB4, GABARAP, GABARAPL1, GABARAPL2, GABBR1, GABBR2, GABPA, GABPB1, GABPB2, GABRA1, GABRA2, GABRB3, GABRE, GABRG1, GABRG3, GAD1, GAD2, GADD45B, GADD45G, GADL1, GAGE10, GAK,
GAL, GAL3ST1, GAL3ST3, GAL3ST4, GALC, GALE, GALK1, GALK2, GALM, GALNS, GALNT1, GALNT10, GALNT11, GALNT12, GALNT13, GALNT14, GALNT16, GALNT18, GALNT2, GALNT3, GALNT6, GALNT8, GALNT9, GALNTL5, GALNTL6,
GALR1, GALR3, GALT, GAN, GANAB, GANC, GAPDH, GAPDHS, GAPVD1, GAR1, GAREM1, GAREM2, GARIN1B, GARIN2, GARIN5A, GARNL3, GARRE1, GARS1, GART, GAS1, GAS2, GAS2L1, GAS2L3, GAS7, GASK1B,
GAST, GATA3, GATA4, GATA6, GATAD1, GATAD2A, GATAD2B, GATB, GATC, GATD1, GATM, GBA1, GBA2, GBF1, GBP1, GBP5, GBX1, GBX2, GCA, GCAT, GCC1, GCC2, GCDH, GCFC2, GCGR,
GCH1, GCHFR, GCK, GCLC, GCLM, GCM1, GCN1, GCNA, GCNT1, GCNT2, GCNT3, GCNT4, GCSAM, GCSAML, GDA, GDAP1, GDAP1L1, GDAP2, GDE1, GDF1, GDF11, GDF15, GDF5, GDF9, GDI1,
GDI2, GDNF, GDPD1, GDPD2, GDPD3, GDPD4, GDPD5, GDPGP1, GEMIN2, GEMIN4, GEMIN5, GEMIN6, GEMIN7, GEMIN8, GEN1, GET1, GET3, GET4, GFAP, GFER, GFI1, GFI1B, GFM1, GFM2, GFOD1,
GFPT1, GFPT2, GFRA1, GFRA2, GFUS, GGA1, GGA2, GGA3, GGACT, GGCT, GGH, GGN, GGNBP2, GGT1, GGT5, GGT7, GH1, GH2, GHDC, GHR, GHRHR, GID8, GIGYF1, GIGYF2, GIMAP5,
GIMAP7, GIMAP8, GIN1, GINM1, GINS2, GINS3, GINS4, GIPC3, GIPR, GIT1, GIT2, GJA3, GJA5, GJA8, GJB1, GJC1, GJC2, GJD3, GK5, GKAP1, GKN2, GLA, GLB1, GLB1L, GLB1L2,
GLB1L3, GLCCI1, GLCE, GLDC, GLDN, GLE1, GLG1, GLI1, GLI2, GLI3, GLIPR1, GLIPR1L1, GLIPR1L2, GLIPR2, GLIS1, GLIS3, GLMN, GLMP, GLOD4, GLP2R, GLRA1, GLRX2, GLRX5, GLS2, GLT8D1,
GLT8D2, GLTP, GLUD1, GLUL, GLYATL1, GLYR1, GM2A, GMCL1, GMDS, GMEB1, GMEB2, GMFB, GMIP, GMNC, GMNN, GMPPA, GMPPB, GMPR, GMPR2, GNA11, GNA12, GNA13, GNA14, GNAI1, GNAI2,
GNAI3, GNAL, GNAO1, GNAQ, GNAS, GNAT2, GNAZ, GNB1, GNB1L, GNB2, GNB3, GNB4, GNB5, GNE, GNG10, GNG11, GNG12, GNG2, GNG3, GNG4, GNG5, GNGT1, GNGT2, GNL1, GNL2,
GNL3, GNL3L, GNLY, GNMT, GNPAT, GNPDA2, GNPNAT1, GNPTAB, GNPTG, GNS, GOLGA1, GOLGA2, GOLGA3, GOLGA4, GOLGA5, GOLGA7, GOLGA7B, GOLGA8B, GOLGB1, GOLIM4, GOLM1, GOLM2, GOLPH3, GOLPH3L, GOLT1B,
GON4L, GON7, GOPC, GORAB, GORASP1, GORASP2, GOSR1, GOSR2, GOT1, GOT2, GP2, GPA33, GPAA1, GPALPP1, GPAM, GPANK1, GPAT4, GPATCH11, GPATCH2, GPATCH2L, GPATCH3, GPATCH4, GPATCH8, GPBP1, GPBP1L1,
GPC1, GPC2, GPC3, GPCPD1, GPD2, GPER1, GPHB5, GPHN, GPHRA, GPI, GPLD1, GPM6A, GPM6B, GPN1, GPN2, GPN3, GPNMB, GPR107, GPR108, GPR12, GPR132, GPR135, GPR137, GPR137B, GPR137C,
GPR139, GPR141, GPR157, GPR158, GPR15LG, GPR160, GPR161, GPR162, GPR176, GPR18, GPR180, GPR19, GPR21, GPR27, GPR3, GPR33, GPR37, GPR39, GPR42, GPR6, GPR63, GPR68, GPR85, GPRASP1, GPRASP2,
GPRASP3, GPRC5A, GPRC5B, GPRC5C, GPRIN1, GPRIN2, GPS1, GPS2, GPSM1, GPSM2, GPSM3, GPT2, GPX1, GPX2, GPX3, GPX4, GPX5, GPX6, GRAMD1A, GRAMD1B, GRAMD1C, GRAMD2A, GRAMD2B, GRB10, GRB2,
GRB7, GREB1, GREB1L, GREM2, GRHL1, GRHL2, GRHL3, GRHPR, GRIA1, GRIA2, GRIA4, GRID1, GRID2, GRIK4, GRIK5, GRIN1, GRIN2A, GRIN2B, GRIN2C, GRIN2D, GRIN3A, GRIN3B, GRINA, GRIP1, GRIP2,
GRIPAP1, GRK1, GRK2, GRK4, GRK5, GRK6, GRM3, GRM4, GRM6, GRM8, GRN, GRP, GRPEL2, GRSF1, GRWD1, GSAP, GSC2, GSDMA, GSDMC, GSDMD, GSDME, GSE1, GSG1, GSG1L2, GSKIP,
GSN, GSPT1, GSR, GSS, GSTA2, GSTA3, GSTA4, GSTCD, GSTM3, GSTM4, GSTO1, GSTO2, GSTP1, GSTZ1, GSX1, GSX2, GTF2A1, GTF2A1L, GTF2A2, GTF2B, GTF2E2, GTF2F1, GTF2H1, GTF2H2C, GTF2H3,
GTF2H4, GTF2I, GTF2IRD1, GTF3C1, GTF3C2, GTF3C3, GTF3C4, GTF3C5, GTF3C6, GTPBP1, GTPBP10, GTPBP2, GTPBP3, GTPBP4, GTPBP8, GTSE1, GUCA1A, GUCD1, GUCY1A1, GUCY1A2, GUCY2C, GUCY2D, GUF1, GUK1, GULP1,
GUSB, GVQW3, GXYLT1, GYG1, GYS1, GZF1, H1-2, H2AC11, H2AC12, H2AC14, H2AC20, H2AC21, H2AC25, H2AC4, H2AC6, H2AC7, H2AJ, H2AX, H2AZ1, H2AZ2, H2BC11, H2BC12, H2BC15, H2BC17, H2BC18,
H2BC21, H2BC26, H2BC3, H2BC4, H3-3A, H3-4, H3C1, H4C1, H6PD, HABP2, HACD1, HACD3, HACE1, HACL1, HACL2, HADH, HADHA, HADHB, HAGH, HAL, HAND2, HAP1, HAPLN1, HAPLN4, HARBI1,
HARS1, HARS2, HAS3, HASPIN, HAT1, HAUS1, HAUS2, HAUS4, HAUS5, HAUS8, HAX1, HBEGF, HBM, HBP1, HBS1L, HCFC1, HCFC2, HCN1, HCN2, HCN3, HCRTR1, HDAC1, HDAC10, HDAC2, HDAC3,
HDAC4, HDAC5, HDAC6, HDAC7, HDAC9, HDC, HDDC2, HDGF, HDGFL2, HDGFL3, HDHD3, HDHD5, HDIP1, HDLBP, HEATR1, HEATR3, HEATR4, HEATR5A, HEATR5B, HEATR6, HEBP1, HEBP2, HECA, HECTD1, HECTD2,
HECTD3, HECTD4, HECW1, HECW2, HELB, HELLS, HELQ, HELZ, HELZ2, HEMGN, HEMK1, HEMK2, HENMT1, HEPACAM, HEPHL1, HERC1, HERC2, HERC3, HERC4, HERC5, HERC6, HERPUD1, HERPUD2, HES1, HES4,
HES6, HESX1, HEXA, HEXB, HEXD, HEXIM1, HEXIM2, HEY1, HEY2, HFE, HFM1, HGD, HGH1, HGS, HHAT, HHATL, HHEX, HHIP, HHIPL2, HIBADH, HIBCH, HIC1, HID1, HIF1A, HIF1AN,
HIF3A, HIGD1A, HIGD1B, HIGD2A, HIGD2B, HIKESHI, HILPDA, HINFP, HINT1, HINT2, HINT3, HIP1, HIP1R, HIPK1, HIPK2, HIPK3, HIPK4, HIRA, HIRIP3, HIVEP1, HIVEP2, HIVEP3, HJURP, HJV, HK1,
HK2, HK3, HKDC1, HLA-B, HLA-DMA, HLA-DMB, HLA-DOA, HLA-DPA1, HLA-DPB1, HLA-DQA1, HLA-DQB2, HLA-F, HLCS, HLF, HLTF, HM13, HMBOX1, HMBS, HMCN1, HMCN2, HMG20A, HMG20B, HMGA1, HMGA2, HMGB1,
HMGB2, HMGCLL1, HMGCR, HMGCS1, HMGN1, HMGN2, HMGN4, HMGXB3, HMGXB4, HMHB1, HMMR, HMOX1, HMOX2, HMX2, HMX3, HNRNPA0, HNRNPA1, HNRNPA1L2, HNRNPA2B1, HNRNPAB, HNRNPC, HNRNPD, HNRNPF, HNRNPH1, HNRNPH2,
HNRNPK, HNRNPL, HNRNPLL, HNRNPM, HNRNPR, HNRNPU, HNRNPUL1, HNRNPUL2, HNRNPUL2-BSCL2, HOGA1, HOMER1, HOMER2, HOMER3, HOMEZ, HOOK1, HOOK2, HOOK3, HOPX, HORMAD1, HORMAD2, HOXA10, HOXA11, HOXA13, HOXA2, HOXA3,
HOXA4, HOXA5, HOXA6, HOXA7, HOXA9, HOXB2, HOXB3, HOXB4, HOXB6, HOXB8, HOXB9, HOXC10, HOXC12, HOXC4, HOXC6, HOXD1, HOXD11, HOXD12, HOXD13, HOXD3, HOXD8, HOXD9, HP, HP1BP3, HPCA,
HPCAL1, HPCAL4, HPGD, HPN, HPS1, HPS3, HPS4, HPS5, HPSE, HPSE2, HPX, HR, HRAS, HRCT1, HRG, HRH1, HRH3, HRH4, HRK, HS1BP3, HS2ST1, HS3ST3B1, HS3ST5, HS6ST3, HSBP1,
HSCB, HSD11B1L, HSD11B2, HSD17B12, HSD17B2, HSD17B3, HSD17B4, HSD17B6, HSD17B7, HSD17B8, HSDL1, HSDL2, HSF1, HSF2BP, HSP90AA1, HSP90AB1, HSP90B1, HSPA12A, HSPA13, HSPA14, HSPA1A, HSPA1B, HSPA1L, HSPA4, HSPA4L,
HSPA5, HSPA6, HSPA8, HSPA9, HSPB1, HSPB6, HSPB9, HSPBAP1, HSPBP1, HSPD1, HSPE1, HSPE1-MOB4, HSPG2, HSPH1, HTATSF1, HTR1A, HTR1B, HTR1E, HTR3A, HTR4, HTR5A, HTR7, HTRA2, HTT, HUNK,
HUS1, HUWE1, HYAL3, HYAL4, HYCC1, HYCC2, HYDIN, HYKK, HYLS1, HYOU1, HYPK, IAH1, IARS1, IBA57, IBTK, ICA1, ICA1L, ICAM2, ICAM3, ICAM5, ICE1, ICE2, ICMT, ID1, ID2,
ID4, IDE, IDH1, IDH2, IDH3A, IDH3B, IDH3G, IDI1, IDS, IDUA, IER2, IER3, IFFO2, IFI16, IFI27L1, IFI27L2, IFI35, IFI6, IFIH1, IFIT3, IFIT5, IFITM1, IFITM3, IFITM5, IFNA2,
IFNAR1, IFNAR2, IFNLR1, IFRD1, IFRD2, IFT122, IFT140, IFT172, IFT20, IFT22, IFT27, IFT38, IFT43, IFT46, IFT52, IFT54, IFT56, IFT57, IFT70A, IFT70B, IFT74, IFT80, IFT81, IFT88, IFTAP,
IGBP1, IGDCC3, IGDCC4, IGF1R, IGF2, IGF2BP1, IGF2BP2, IGF2BP3, IGF2R, IGFALS, IGFBP1, IGFBP2, IGFBP3, IGFBP4, IGFBP5, IGFBP7, IGFBPL1, IGFL4, IGFLR1, IGFN1, IGHD3-10, IGHD3-9, IGHMBP2, IGHV1-2, IGHV1-24,
IGHV1-3, IGHV1-46, IGHV1OR15-9, IGHV2-5, IGHV3-16, IGHV3-21, IGHV3-23, IGHV3-49, IGHV6-1, IGKC, IGKV1-12, IGKV1-5, IGKV2D-40, IGLJ7, IGLV1-40, IGLV1-47, IGLV10-54, IGLV2-33, IGLV2-8, IGLV3-1, IGLV3-10, IGLV3-19, IGLV3-21, IGLV6-57, IGLV9-49,
IGSF10, IGSF11, IGSF22, IGSF3, IGSF9, IGSF9B, IHH, IHO1, IK, IKBIP, IKBKB, IKZF1, IKZF2, IKZF3, IKZF4, IKZF5, IL10RA, IL10RB, IL11RA, IL12A, IL12B, IL12RB1, IL12RB2, IL13RA1, IL13RA2,
IL15RA, IL16, IL17B, IL17D, IL17RA, IL17RB, IL17RD, IL17RE, IL18, IL18BP, IL18R1, IL1B, IL1R1, IL1R2, IL1RAP, IL20, IL20RA, IL20RB, IL21R, IL23R, IL24, IL2RA, IL31RA, IL32, IL36RN,
IL40, IL4I1, IL5, IL5RA, IL6, IL6R, IL6ST, IL7, IL7R, ILDR1, ILDR2, ILF2, ILF3, ILK, ILKAP, ILRUN, IMMP2L, IMMT, IMP3, IMPA1, IMPA2, IMPACT, IMPDH1, IMPDH2, IMPG1,
INAFM2, INAVA, INCA1, INCENP, INF2, ING1, ING5, INHA, INHBA, INHBE, INIP, INKA2, INO80, INO80B, INO80B-WBP1, INO80C, INPP1, INPP4B, INPP5A, INPP5B, INPP5D, INPP5F, INPP5K, INSC, INSIG1,
INSL3, INSM2, INSR, INSYN1, INSYN2A, INTS1, INTS10, INTS11, INTS12, INTS13, INTS14, INTS2, INTS3, INTS4, INTS5, INTS6L, INTS7, INTS8, INTS9, INTU, INVS, IP6K1, IP6K2, IPCEF1, IPMK,
IPO11, IPO13, IPO4, IPO5, IPO7, IPO8, IPO9, IPPK, IQANK1, IQCB1, IQCC, IQCE, IQCH, IQCK, IQGAP1, IQGAP2, IQGAP3, IQSEC1, IQUB, IRAG1, IRAG2, IRAK1, IRAK1BP1, IRAK2, IRAK3,
IRF1, IRF2, IRF2BP1, IRF2BP2, IRF3, IRF4, IRF5, IRF6, IRF8, IRGQ, IRS1, IRS2, IRS4, IRX3, IRX4, IRX5, ISCA1, ISCA2, ISCU, ISG15, ISG20, ISG20L2, ISL1, ISL2, ISLR2,
ISM1, ISM2, ISOC1, ISOC2, IST1, ISY1, ISYNA1, ITCH, ITFG1, ITFG2, ITGA1, ITGA10, ITGA11, ITGA2, ITGA2B, ITGA3, ITGA4, ITGA5, ITGA7, ITGA8, ITGA9, ITGAE, ITGAL, ITGAM, ITGAV,
ITGB1, ITGB1BP1, ITGB2, ITGB3, ITGB3BP, ITGB4, ITGB5, ITGB7, ITGBL1, ITIH5, ITK, ITLN1, ITLN2, ITPK1, ITPKB, ITPKC, ITPR1, ITPR2, ITPR3, ITPRID1, ITPRID2, ITPRIP, ITSN1, ITSN2, IVD,
IVL, IVNS1ABP, IWS1, IZUMO4, JADE1, JADE2, JADE3, JAG2, JAK1, JAK2, JAK3, JAKMIP1, JAKMIP2, JAM3, JARID2, JAZF1, JCHAIN, JHY, JKAMP, JMJD1C, JMJD4, JMJD6, JMJD8, JMY, JOSD1,
JOSD2, JPH1, JPH2, JPH3, JPH4, JPT1, JPT2, JRK, JRKL, JSRP1, JTB, JUNB, JUND, JUP, KALRN, KANK1, KANK2, KANK3, KANK4, KANSL1, KANSL1L, KANSL2, KANSL3, KARS1, KAT2A,
KAT2B, KAT6A, KAT6B, KAT7, KAT8, KATNA1, KATNAL1, KATNB1, KATNBL1, KATNIP, KAZALD1, KAZN, KBTBD11, KBTBD12, KBTBD2, KBTBD3, KBTBD4, KBTBD6, KCMF1, KCNA2, KCNA3, KCNA6, KCNA7, KCNAB1, KCNAB2,
KCNAB3, KCNB1, KCNC3, KCNC4, KCND2, KCND3, KCNE1, KCNE4, KCNE5, KCNF1, KCNG1, KCNG2, KCNG3, KCNH1, KCNH2, KCNH3, KCNH4, KCNH5, KCNH6, KCNH7, KCNIP1, KCNIP2, KCNIP3, KCNIP4, KCNJ10,
KCNJ11, KCNJ12, KCNJ13, KCNJ15, KCNJ2, KCNJ4, KCNJ5-AS1, KCNJ6, KCNK1, KCNK10, KCNK12, KCNK13, KCNK2, KCNK6, KCNK7, KCNMA1, KCNMB2, KCNMB3, KCNMB4, KCNN1, KCNN2, KCNN4, KCNQ2, KCNQ4, KCNS2,
KCNS3, KCNT1, KCP, KCTD1, KCTD10, KCTD11, KCTD12, KCTD14, KCTD15, KCTD16, KCTD18, KCTD19, KCTD2, KCTD20, KCTD21, KCTD3, KCTD5, KCTD6, KCTD7, KCTD8, KCTD9, KDELR1, KDELR3, KDM1A, KDM2A,
KDM2B, KDM3A, KDM3B, KDM4A, KDM4B, KDM4C, KDM4D, KDM5A, KDM5B, KDM5C, KDM6A, KDM6B, KDM7A, KDM8, KDR, KDSR, KEAP1, KEL, KGD4, KHDC1, KHDC4, KHDRBS1, KHDRBS3, KHK, KHNYN,
KHSRP, KIAA0040, KIAA0232, KIAA0319, KIAA0319L, KIAA0513, KIAA0586, KIAA0753, KIAA0825, KIAA0930, KIAA1143, KIAA1191, KIAA1217, KIAA1328, KIAA1549, KIAA1549L, KIAA1586, KIAA1614, KIAA1671, KIAA1958, KIAA2012, KICS2, KIDINS220, KIF11, KIF12,
KIF13A, KIF13B, KIF14, KIF15, KIF16B, KIF17, KIF18A, KIF18B, KIF19, KIF1A, KIF1B, KIF20A, KIF20B, KIF21A, KIF21B, KIF22, KIF23, KIF25, KIF26B, KIF27, KIF2A, KIF2B, KIF2C, KIF3A, KIF3B,
KIF3C, KIF5A, KIF5B, KIF5C, KIF6, KIF7, KIF9, KIFAP3, KIFBP, KIFC2, KIFC3, KIN, KIR3DL1, KIR3DL2, KIRREL1, KISS1R, KITLG, KIZ, KLB, KLC1, KLC2, KLC4, KLF10, KLF11, KLF13,
KLF14, KLF15, KLF2, KLF3, KLF4, KLF5, KLF6, KLF7, KLF9, KLHDC1, KLHDC10, KLHDC2, KLHDC3, KLHDC4, KLHDC9, KLHL10, KLHL12, KLHL17, KLHL18, KLHL2, KLHL20, KLHL22, KLHL23, KLHL24, KLHL26,
KLHL27, KLHL28, KLHL29, KLHL3, KLHL32, KLHL33, KLHL34, KLHL35, KLHL36, KLHL40, KLHL42, KLHL6, KLHL7, KLHL8, KLLN, KLRG1, KLRG2, KMO, KMT2A, KMT2B, KMT2C, KMT2D, KMT2E, KMT5A, KMT5B,
KMT5C, KNCN, KNDC1, KNG1, KNOP1, KNSTRN, KNTC1, KPNA1, KPNA2, KPNA4, KPNA6, KPNB1, KPRP, KPTN, KRABD2, KRABD3, KRAS, KRCC1, KREMEN1, KRI1, KRIT1, KRR1, KRT10-AS1, KRT12, KRT13,
KRT17, KRT18, KRT19, KRT20, KRT222, KRT24, KRT33B, KRT37, KRT4, KRT5, KRT6A, KRT6B, KRT6C, KRT7, KRT72, KRT78, KRT79, KRT8, KRT86, KRTAP10-1, KRTAP10-10, KRTAP10-4, KRTAP10-5, KRTAP10-6, KRTAP10-8,
KRTAP10-9, KRTAP13-1, KRTAP17-1, KRTAP19-3, KRTAP19-4, KRTAP19-5, KRTAP19-7, KRTAP19-8, KRTAP20-2, KRTAP20-4, KRTAP21-1, KRTAP22-1, KRTAP4-11, KRTAP4-4, KRTAP5-10, KRTAP5-11, KRTAP5-5, KRTAP6-1, KRTAP6-2, KRTAP6-3, KRTAP9-3, KRTAP9-6, KRTAP9-8, KRTAP9-9, KRTCAP2,
KRTCAP3, KRTDAP, KSR1, KSR2, KTI12, KTN1, KXD1, KYAT1, KYAT3, L2HGDH, L3HYPDH, L3MBTL1, L3MBTL2, L3MBTL3, L3MBTL4, LACC1, LACTB, LACTB2, LAD1, LAIR1, LAMA1, LAMA2, LAMA3, LAMA4, LAMA5,
LAMB1, LAMB4, LAMC1, LAMC2, LAMC3, LAMP1, LAMP3, LAMTOR1, LAMTOR2, LAMTOR4, LAMTOR5, LANCL1, LANCL2, LAP3, LAPTM4B, LARGE1, LARP1, LARP1B, LARP4, LARP4B, LARP6, LARP7, LARS1, LARS2, LAS1L,
LASP1, LATS2, LAX1, LBH, LBHD1, LBR, LBX1, LBX2, LCA5, LCA5L, LCE1B, LCE1C, LCE1E, LCE2A, LCE2B, LCE2D, LCE3A, LCE3B, LCE3C, LCE3D, LCE3E, LCE4A, LCE5A, LCE6A, LCK,
LCLAT1, LCMT1, LCMT2, LCN10, LCN12, LCN15, LCN6, LCN8, LCOR, LCORL, LCP1, LCP2, LCT, LDAF1, LDAH, LDB1, LDB3, LDHA, LDHAL6B, LDHB, LDHC, LDLR, LDLRAD4, LDLRAP1, LDOC1,
LEAP2, LEF1, LEFTY2, LEKR1, LEMD1, LEMD2, LEMD3, LENEP, LENG1, LENG8, LEPR, LEPROT, LEPROTL1, LETM1, LETM2, LETMD1, LEUTX, LGALS1, LGALS12, LGALS3, LGALS3BP, LGALS8, LGI1, LGI4, LGMN,
LGR5, LGR6, LHFPL2, LHFPL3, LHFPL4, LHFPL5, LHX1, LHX2, LHX3, LHX4, LHX5, LHX6, LHX9, LIAS, LIAT1, LIFR, LIG1, LIG3, LILRB1, LILRB3, LIMA1, LIMCH1, LIMD1, LIMD2, LIME1,
LIMK1, LIMK2, LIMS1, LIMS2, LIN28B, LIN37, LIN52, LIN54, LIN7C, LIN9, LINC02881, LINC02898, LINC02914, LINC03040, LINC03041, LINGO1, LINGO3, LINS1, LIPA, LIPC, LIPF, LIPG, LIPM, LIPT1, LIPT2,
LIX1, LIX1L, LKAAEAR1, LLGL2, LMAN1L, LMAN2, LMAN2L, LMBR1, LMBR1L, LMBRD1, LMBRD2, LMF2, LMLN, LMNA, LMNB1, LMNB2, LMNTD1, LMNTD2, LMO1, LMO2, LMO3, LMO4, LMO7, LMOD2, LMTK2,
LMTK3, LMX1A, LMX1B, LNP1, LNPEP, LNPK, LOC112694756, LOC114841037, LOC440313, LOC645967, LONP1, LONP2, LONRF1, LONRF3, LORICRIN, LOX, LOXL1, LOXL2, LOXL3, LPAR1, LPAR2, LPAR3, LPAR5, LPAR6, LPCAT1,
LPCAT4, LPIN1, LPIN2, LPL, LPP, LPXN, LRAT, LRATD1, LRATD2, LRCH1, LRCH3, LRCH4, LRCOL1, LRFN1, LRFN3, LRFN4, LRFN5, LRG1, LRGUK, LRIF1, LRIG1, LRIG2, LRIG3, LRIT3, LRMDA,
LRP1, LRP10, LRP11, LRP12, LRP1B, LRP2, LRP2BP, LRP3, LRP5, LRP5L, LRP6, LRP8, LRPAP1, LRR1, LRRC1, LRRC10B, LRRC14, LRRC14B, LRRC18, LRRC20, LRRC23, LRRC24, LRRC27, LRRC28, LRRC30,
LRRC34, LRRC36, LRRC37A3, LRRC37B, LRRC40, LRRC41, LRRC43, LRRC45, LRRC46, LRRC49, LRRC52, LRRC56, LRRC57, LRRC58, LRRC59, LRRC61, LRRC69, LRRC7, LRRC70, LRRC71, LRRC74B, LRRC75A, LRRC8A, LRRC8B, LRRC8C,
LRRC8D, LRRC8E, LRRC9, LRRCC1, LRRD1, LRRFIP1, LRRFIP2, LRRIQ1, LRRIQ3, LRRK1, LRRK2, LRRN2, LRRN3, LRRTM3, LRSAM1, LRTM2, LRTOMT, LRWD1, LSG1, LSM1, LSM10, LSM11, LSM14A, LSM14B, LSM2,
LSM5, LSM6, LSM7, LSM8, LSP1, LSR, LSS, LTA4H, LTAP1, LTB, LTBP1, LTBP2, LTBP3, LTBP4, LTBR, LTN1, LTO1, LTV1, LUC7L, LUC7L2, LUC7L3, LUM, LUZP1, LVRN, LY6G5B,
LY6G5C, LY6K, LY86, LY9, LY96, LYAR, LYN, LYNX1, LYPD1, LYPD3, LYPD5, LYPD6B, LYPLA1, LYPLA2, LYPLAL1, LYRM1, LYRM2, LYRM4, LYRM7, LYRM9, LYSET, LYSMD1, LYSMD2, LYSMD3, LYSMD4,
LYST, LYVE1, LYZL6, LZIC, LZTFL1, LZTR1, LZTS2, LZTS3, M1AP, M6PR, MAB21L3, MACC1, MACF1, MACO1, MACROD2, MACROH2A1, MACROH2A2, MAD1L1, MAD2L1BP, MAD2L2, MADCAM1, MAEA, MAEL, MAF, MAF1,
MAFA, MAFG, MAFK, MAG, MAGEB2, MAGED2, MAGEF1, MAGEH1, MAGI2, MAGI3, MAGOH, MAGOHB, MAIP1, MAK, MAK16, MAL, MAL2, MALL, MAMDC2, MAMDC4, MAML3, MAMSTR, MAN1A1, MAN1A2, MAN1B1,
MAN1C1, MAN2A2, MAN2B1, MAN2B2, MAN2C1, MANBA, MANBAL, MANEAL, MANSC1, MAP10, MAP1A, MAP1B, MAP1LC3B, MAP1LC3B2, MAP1S, MAP2, MAP2K2, MAP2K4, MAP2K5, MAP2K6, MAP2K7, MAP3K1, MAP3K10, MAP3K11, MAP3K12,
MAP3K14, MAP3K15, MAP3K2, MAP3K20, MAP3K21, MAP3K3, MAP3K4, MAP3K5, MAP3K6, MAP3K7CL, MAP3K8, MAP3K9, MAP4, MAP4K1, MAP4K2, MAP4K3, MAP4K4, MAP4K5, MAP6, MAP6D1, MAP7, MAP7D1, MAP7D2, MAP7D3, MAP9,
MAPDA, MAPK1, MAPK10, MAPK11, MAPK12, MAPK14, MAPK15, MAPK1IP1L, MAPK3, MAPK4, MAPK6, MAPK7, MAPK8, MAPK8IP1, MAPK8IP2, MAPK8IP3, MAPK9, MAPKAP1, MAPKAPK3, MAPKAPK5, MAPKBP1, MAPRE1, MAPRE2, MAPRE3, MAPT,
MARCHF10, MARCHF11, MARCHF2, MARCHF3, MARCHF4, MARCHF5, MARCHF6, MARCHF7, MARCHF8, MARCHF9, MARCKS, MARCO, MARCOL, MARF1, MARK1, MARK3, MARK4, MARS1, MARVELD1, MARVELD2, MAS1L, MASP1, MASP2, MAST1, MAST4,
MASTL, MAT1A, MAT2A, MAT2B, MATCAP1, MATCAP2, MATK, MATN2, MATR3, MAU2, MAVS, MAX, MAZ, MB, MB21D2, MBD1, MBD3, MBD3L1, MBD4, MBD5, MBD6, MBIP, MBLAC2, MBNL1, MBNL3,
MBOAT1, MBOAT2, MBP, MBTPS1, MBTPS2, MC1R, MC5R, MCAM, MCAT, MCC, MCCC1, MCCC2, MCEE, MCEMP1, MCF2, MCF2L, MCF2L2, MCFD2, MCHR1, MCIDAS, MCL1, MCM10, MCM2, MCM3, MCM3AP,
MCM4, MCM6, MCM7, MCM8, MCM9, MCMBP, MCMDC2, MCOLN1, MCOLN3, MCPH1, MCRIP1, MCRIP2, MCRS1, MCTP1, MCTP2, MCU, MCUB, MCUR1, MDC1, MDGA1, MDGA2, MDH1, MDH1B, MDH2, MDK,
MDM2, MDM4, MDN1, MDP1, ME3, MEA1, MEAF6, MEAK7, MECOM, MECR, MED1, MED10, MED11, MED12, MED12L, MED13, MED13L, MED14, MED15, MED16, MED17, MED19, MED20, MED22, MED23,
MED24, MED25, MED26, MED27, MED29, MED31, MED4, MED6, MED7, MED8, MED9, MEF2A, MEF2B, MEF2C, MEF2D, MEGF10, MEGF11, MEGF6, MEGF8, MEGF9, MEI1, MEIG1, MEIOB, MEIOC, MEIOSIN,
MEIS1, MEIS2, MEIS3, MELK, MELTF, MEMO1, MEN1, MEOX2, MEP1B, MEPCE, MERTK, MESD, MESP1, MESP2, MEST, MET, METAP1, METAP1D, METAP2, METRN, METRNL, METTL1, METTL13, METTL15, METTL16,
METTL17, METTL18, METTL21A, METTL25, METTL25B, METTL26, METTL2A, METTL3, METTL4, METTL5, METTL6, METTL8, METTL9, MEX3A, MEX3C, MEX3D, MFAP2, MFAP3, MFAP3L, MFAP4, MFF, MFGE8, MFN1, MFN2, MFNG,
MFSD1, MFSD11, MFSD12, MFSD2A, MFSD6, MFSD6L, MFSD8, MGA, MGAM, MGAT1, MGAT2, MGAT3, MGAT4A, MGAT4B, MGAT5, MGAT5B, MGLL, MGME1, MGMT, MGP, MGRN1, MGST1, MGST3, MIA2, MIA3,
MIB1, MIB2, MICAL1, MICAL2, MICAL3, MICALL2, MICB, MICOS10, MICOS10-NBL1, MICOS13, MICU2, MICU3, MID1, MID1IP1, MID2, MIDEAS, MIDN, MIEF1, MIEF2, MIEN1, MIER1, MIER2, MIER3, MIF, MIF4GD,
MIGA1, MIGA2, MILR1, MIMS1, MIMS2, MINAR1, MINDY1, MINDY2, MINDY3, MINDY4, MINDY4B, MINK1, MIOS, MIP, MIPEP, MIPOL1, MIR1915HG, MIR9-1HG, MIS12, MIS18A, MIS18BP1, MISO1, MISP3, MITD1, MITF,
MIX23, MIXL1, MKI67, MKKS, MKLN1, MKNK1, MKNK2, MKRN1, MKRN2, MKRN3, MKS1, MKX, MLANA, MLEC, MLF1, MLF2, MLH1, MLH3, MLLT1, MLLT10, MLLT3, MLLT6, MLPH, MLST8, MLX,
MLXIP, MLXIPL, MMAA, MMACHC, MMD, MME, MMP10, MMP11, MMP12, MMP14, MMP15, MMP17, MMP2, MMP20, MMP24OS, MMP28, MMP7, MMRN2, MMS22L, MMUT, MN1, MNAT1, MNS1, MNT, MNX1,
MOB1A, MOB1B, MOB3A, MOB3B, MOB4, MOBP, MOCS1, MOCS2, MOCS3, MOG, MOGAT1, MOK, MON1B, MON2, MORC2, MORC3, MORF4L1, MORF4L2, MORN1, MORN2, MORN3, MORN4, MORN5, MOSPD1, MOSPD2

Transcription factor: BMI1 (BMI1 proto-oncogene, polycomb ring finger)
